Organism: Homo sapiens
Source: Harmonizome dataset HuGE Navigator Gene-Phenotype Associations
Set type: phenotype
Association: gene-phenotype associations by automated GWAS curation
Measurement: genetic association by text-mining

Genes (11):
- CCR3 (C-C motif chemokine receptor 3)
- CCR8 (C-C motif chemokine receptor 8)
- CCRL2 (C-C motif chemokine receptor like 2)
- CX3CR1 (C-X3-C motif chemokine receptor 1)
- CXCR6 (C-X-C motif chemokine receptor 6)
- CYP2C9 (cytochrome P450 family 2 subfamily C member 9)
- HLA-DRB1 (major histocompatibility complex, class II, DR beta 1)
- HSPA1L (heat shock protein family A (Hsp70) member 1 like)
- LTA (lymphotoxin alpha)
- NAT2 (N-acetyltransferase 2)
- TNF (tumor necrosis factor)

Gene list: Pneumonia, Pneumocystis
